Mesoderm cell, Embryo
Mus musculus, CellMarker 2.0

Cell Ontology: CL:0000222
Papers: Tracing the derivation of embryonic stem cells from the inner cell mass by single-cell RNA-Seq analysis. Cell stem cell 2010 (PMID 20452321) | The evolutionary acquisition and mode of functions of promoter-associated non-coding RNAs (pancRNAs) for mammalian development. Essays in biochemistry 2021 (PMID 34328174) | Integration of spatial and single-cell transcriptomic data elucidates mouse organogenesis. Nature biotechnology 2021 (PMID 34489600)
Tissue: Embryo
Condition: normal

Marker genes (13):
- Tlnrd1 (talin rod domain containing 1): reported as Mesdc1; single-cell sequencing (PMID 20452321)
- T (brachyury, T-box transcription factor T): single-cell sequencing (PMID 20452321)
- Kdr (kinase insert domain protein receptor): single-cell sequencing (PMID 20452321)
- Mesd (mesoderm development LRP chaperone): reported as Mesdc2; single-cell sequencing (PMID 20452321)
- Isl1 (ISL1 transcription factor, LIM/homeodomain): single-cell sequencing (PMID 20452321)
- Myf5 (myogenic factor 5): single-cell sequencing (PMID 20452321)
- Myod1 (myogenic differentiation 1): single-cell sequencing (PMID 20452321)
- Hand1 (heart and neural crest derivatives expressed 1): single-cell sequencing (PMID 20452321)
- Nkx2-5 (NK2 homeobox 5): single-cell sequencing (PMID 20452321)
- BRACHYURY: review (PMID 34328174)
- Foxf1 (forkhead box F1): experiment (PMID 34489600)
- Tbx2 (T-box 2): single-cell sequencing (PMID 20452321)
- Eomes (eomesodermin): single-cell sequencing (PMID 20452321)
